Organism: Homo sapiens
Source: Harmonizome dataset HPO Gene-Disease Associations
Set type: phenotype
Association: gene-phenotype associations by mapping disease genes to disease phenotypes
Measurement: association by data aggregation

Genes (34):
- BRAF (B-Raf proto-oncogene, serine/threonine kinase)
- PRKN (parkin RBR E3 ubiquitin protein ligase)
- POU6F2 (POU class 6 homeobox 2)
- IGHV4-34 (immunoglobulin heavy variable 4-34)
- WT1 (WT1 transcription factor)
- DLEC1 (DLEC1 cilia and flagella associated protein)
- EGFR (epidermal growth factor receptor)
- MBTPS2 (membrane bound transcription factor peptidase, site 2)
- MDM2 (MDM2 proto-oncogene)
- WRN (WRN RecQ like helicase)
- TP53 (tumor protein p53)
- HPGD (15-hydroxyprostaglandin dehydrogenase)
- RASSF1 (Ras association domain family member 1)
- KRAS (KRas proto-oncogene, GTPase)
- IRF1 (interferon regulatory factor 1)
- PDGFRB (platelet derived growth factor receptor beta)
- MAP3K8 (mitogen-activated protein kinase kinase kinase 8)
- PPP2R1B (protein phosphatase 2 scaffold subunit Abeta)
- PTEN (phosphatase and tensin homolog)
- NOTCH3 (notch receptor 3)
- H19 (H19 imprinted maternally expressed transcript)
- DIS3L2 (DIS3 like 3'-5' exoribonuclease 2)
- STK11 (serine/threonine kinase 11)
- DICER1 (dicer 1, ribonuclease III)
- AKT1 (AKT serine/threonine kinase 1)
- EWSR1 (EWS RNA binding protein 1)
- TRPV3 (transient receptor potential cation channel subfamily V member 3)
- SFTPA2 (surfactant protein A2)
- SLCO2A1 (solute carrier organic anion transporter family member 2A1)
- BAP1 (BRCA1 associated deubiquitinase 1)
- CHEK2 (checkpoint kinase 2)
- PIK3CA (phosphatidylinositol-4,5-bisphosphate 3-kinase catalytic subunit alpha)
- SLC67A1 (solute carrier family 67 member 1)
- ERBB2 (erb-b2 receptor tyrosine kinase 2)

Set: neoplasm of the lung
Tumor of the lung. (Human Phenotype Ontology, HP_0100526)
Link: http://compbio.charite.de/hpoweb/showterm?id=HP:0100526
